cellular response to cadmium ion
Nakaseomyces glabratus CBS 138, Gene Ontology annotations

Any process that results in a change in state or activity of a cell (in terms of movement, secretion, enzyme production, gene expression, etc.) as a result of a cadmium (Cd) ion stimulus.

Identifier: GO:0071276
Synonyms: cellular response to cadmium
Parent terms: is a response to cadmium ion; is a cellular response to metal ion
Child terms with annotated genes: cellular detoxification of cadmium ion (2)
Aspect: biological process
Evidence codes: IEA electronic annotation

Genes annotated directly (2):
- CAGL0K05027g: acts upstream of or within, IEA
- GSH2 (glutathione synthase): acts upstream of or within, IEA

Further genes annotated to more specific terms (1):
YCF1
